# copper ion import

Organism: Macaca mulatta
Source: Gene Ontology annotations
Aspect: biological process
Evidence codes: IBA biological aspect of ancestor; IEA electronic annotation

The directed movement of copper ions into a cell or organelle.

Genes annotated directly (2):
- SLC31A1 (solute carrier family 31 member 1): involved in, IBA; IEA
- SLC31A2 (solute carrier family 31 member 2): involved in, IEA

Genes annotated directly: involved in, IBA (5):
- STEAP4 (STEAP4 metalloreductase)
- STEAP2 (STEAP2 metalloreductase)
- ATP7A (ATPase copper transporting alpha)
- STEAP3 (STEAP3 metalloreductase)
- ATP7B (ATPase copper transporting beta)

Identifier: GO:0015677
Synonyms: copper ion uptake
Parent terms: is a copper ion transport
